Organism: Mus musculus
Source: miEAA, miRTarBase mature

microRNAs (14):
- mmu-miR-297a-5p
- mmu-miR-511-3p
- mmu-miR-297b-5p
- mmu-miR-1187
- mmu-miR-1198-5p
- mmu-miR-466e-5p
- mmu-miR-466p-5p
- mmu-miR-466f-3p
- mmu-miR-297c-5p
- mmu-miR-466a-5p
- mmu-miR-675-3p
- mmu-miR-467f
- mmu-miR-669k-3p
- mmu-miR-669h-3p

microRNA set: Ell2
